Organism: Rattus norvegicus
Source: Rat Genome Database disease ontology annotations
Evidence codes: ISO sequence orthology

Genes annotated directly (1):
- Fbn1 (fibrillin 1): ISO from OMIM; ISO from ClinVar PMID:10464652

Disease: geleophysic dysplasia 2
A geleophysic dysplasia that has material basis in heterozygous mutation in exon 41 or 42 of the FBN1 gene on chromosome 15q21.1.
Identifier: DOID:0111726
Synonyms: GPHYSD2
Parent terms: is a autosomal dominant disease; is a geleophysic dysplasia
